# UDP phosphatase activity

Organism: Gallus gallus
Source: Gene Ontology annotations
Aspect: molecular function
Evidence codes: IBA biological aspect of ancestor; IEA electronic annotation; ISS sequence or structural similarity

Catalysis of the reaction: UDP + H2O = UMP + phosphate.

Genes annotated directly (3):
- ENTPD5 (ectonucleoside triphosphate diphosphohydrolase 5): enables, ISS; IBA; IEA
- ENTPD2 (ectonucleoside triphosphate diphosphohydrolase 2): enables, IBA; ISS; IEA
- ENTPD8 (ectonucleoside triphosphate diphosphohydrolase 8): enables, IBA; ISS; IEA

Genes annotated directly: enables, IBA (6):
ENTPD1, ENTPD2L, ENTPD3, ENTPD7, ENTPD8L1, ENTPD8L2

Genes annotated directly: enables, IBA; IEA (4):
- A0A8V0XQY2
- ENTPD4 (ectonucleoside triphosphate diphosphohydrolase 4)
- ENTPD6 (ectonucleoside triphosphate diphosphohydrolase 6)
- CANT1 (calcium activated nucleotidase 1)

Identifier: GO:0045134
Synonyms: UDP phosphohydrolase activity; uridine-diphosphatase activity
Parent terms: is a nucleoside diphosphate phosphatase activity
